GO term: histone H4R3 demethylase activity
Species: Arabidopsis thaliana
Database: Gene Ontology annotations
Description: Catalysis of the removal of the methyl group from a modified arginine residue at position 3 of the histone H4 protein. This is a dioxygenase reaction that is dependent on Fe(II) and 2-oxoglutarate.
Identifier: GO:0033749
Synonyms: histone demethylase activity (H4-R3 specific); histone H4-methyl-arginine-3 demethylase activity; histone H4R3me demethylase activity
Parent terms: is a 2-oxoglutarate-dependent dioxygenase activity; is a histone H4 demethylase activity
Aspect: molecular function
Evidence codes: IDA direct assay; IMP mutant phenotype

Genes annotated directly (1):
- AT5G63080 (2-oxoglutarate (2OG) and Fe(II)-dependent oxygenase superfamily protein): enables, IDA PMID:22483719; IMP PMID:22483719
